Organism: Homo sapiens
Source: ChEA3 tissue library, fibroblast
Content: genes co-expressed with the factor in samples of this tissue

Co-expressed genes (300):
ZNF321P, GGT6, CD300LG, ZDHHC8BP, MZB1, TMEM105, TCF23, MDS2, CTC-281F24.3, NLRP12, C2orf80, TRPM6, PTPN7, RSPH10B2, NR1I3, TBL1XR1, PSPN, RSPH10B, IYD, TRA2A, DNAAF1, TCERG1L, HSH2D, RP11-100N21.1, PDE6A,
SFTPB, CFAP97D1, PINLYP, VWA5B1, GRK7, CEACAM22P, ANKLE1, WDR93, PRSS40A, TNFSF14, RP11-333A23.1, RPL21P8, AGXT, YWHAQP5, RP11-111F16.2, PTCHD1, ATP6V0D2, CIROZ, RASSF6, BICC1, C2orf81, AC156455.2, MKRN9P, TMEM239, IARS2P1,
RP11-231P20.2, AKR7L, RP11-551L14.4, CLEC7A, RPL5P8, GTF2IP7, APOC1P1, SHH, ARID5B, RP11-307A17.2, FAM186A, SLFN12L, SLC30A2, SDR42E1, RP5-1000K24.2, C4BPB, TMEM52B, WNT9B, ZNF396, Z97634.3, RP11-217O12.1, KLK11, ARHGAP15, LILRB1, ARL11,
CCL22, SIDT1, METTL21EP, TLK1, ZNF169, CFAP221, SEC22B, FNIP1, CYP1A2, OTUD6A, DPYSL2, CYP2B7P, TRPV3, HYAL4, CSNK1A1, RP11-466F5.6, LRMDA, PRRG4, MRLN, CHP1, NOS2P3, SLC22A11, DGKB, TBC1D27P, MYCBPAP,
BNIP3P37, SLC26A8, TRIM58, OR4A14P, LRRC37A11P, NPC1L1, DCDC1, RP11-809N15.3, AC073264.10, CTCFL, CR1, SLC52A3, PRR23C, EPS15P1, FUT6, CLEC18A, SLC36A2, CFAP107, STRC, AC006386.1, AC012005.1, CTD-2206N4.4, MRPS17P1, SEC14L4, ZNF674,
KCNC2, ABHD1, AL353898.1, PCDHGA8, SERPINA10, SLC51A, FGD5P1, AARD, SLC47A2, FAM9C, STMND1, RP11-177B4.1, MYO15A, SLC15A2, RP11-492D6.3, DMBT1L1, SIGLEC10, CD22, FGF22, SH2D3A, CHRM5, PBOV1, PLA2G2D, CH17-472G23.2, TASL,
SAR1A, MKRN3, CYP46A1, PRR19, EEF1A1P36, LYL1, RAP2B, PLIN5, CLEC4M, TFR2, CAPZA1, WDR97, CLEC4C, MIER1, RPL3P6, CTA-215D11.4, TVP23C, DMC1, NOS1, RP1-274L7.4, COL28A1, FTLP15, AK9, MYO1F, GP2,
MARCKS, GFI1B, STRN3, ANKRD45, CATSPER2P1, MYLK3, RP11-484L7.2, TAPBP, TRIM73, DCX, SIGLEC8, TNFRSF9, AGBL4, AC079250.1, WASHC2EP, ATP1A4, KIR3DX1, MEFV, CTB-159G17.3, CYP4F8, INGX, TMIGD2, ODAPH, SCART1, SH2D6,
RP11-362F19.2, MAGEB10, RP11-849H4.2, PAEP, RP11-583F2.1, PPP1CB, CAGE1, SPATA6L, C6orf163, CTTN, OPRD1, NOTCH4, AL365202.1, RP11-624J6.2, NIM1K, LRTM1, ZNF835, USE1, SULT2A1, FMO5, RP11-288E14.2, ESR2, CCL28, SWSAP1, FRG1HP,
SLC36A3, IKZF3, PRAM1, RP11-353H3.1, HTR3B, RP11-179H18.5, PAN3, SLC14A2, CABP4, TOR1AIP2, RP13-198D9.4, GMFG, HAMP, SLC24A2, CD300LD, PIGBOS1, AC007325.1, TOB1, FER1L5, ADGRD2, HSCB, LAIR1, NYAP2, TBC1D32, LSM12,
FCRL2, KCNE1, POTEC, ARIH2OS, RPL7P33, VSIG1, KLK10, ZNF843, WBP2NL, VSTM1, KLC3, MTCO1P25, RP13-258O15.1, BPIFB1, ZC3H12D, SLC19A3, FKBP1C, CARD14, SV2C, CTB-134H23.3, TPRXL, RP1L1, FAM47E, BNIP3P28, CLEC4E,
SGSM1, RP11-515E23.1, BICDL1, PATE2, GRM7, DIRAS2, AL354828.1, G6PC1, MED18, RPL7P19, TTYH1, GPR26, TRPM8, C6orf62, CD84, DCUN1D4, AC016712.1, AC010677.5, MTPAP, RP11-382D8.5, SLC13A5, FCAR, CLNK, GABRG3, FAM221A

Transcription factor: TAL1 (TAL bHLH transcription factor 1, erythroid differentiation factor)
